GO0005794 golgi apparatus
Rattus norvegicus, miEAA, miRWalk GO mature

microRNAs (26):
- rno-miR-101b-3p
- rno-miR-133b-3p
- rno-miR-214-3p
- rno-miR-382-5p
- rno-miR-7a-5p
- rno-miR-140-3p
- rno-miR-290
- rno-miR-16-5p
- rno-miR-133a-3p
- rno-miR-134-5p
- rno-let-7e-5p
- rno-miR-34a-5p
- rno-miR-132-3p
- rno-miR-15b-5p
- rno-miR-301a-3p
- rno-miR-31a-5p
- rno-miR-195-5p
- rno-miR-145-5p
- rno-miR-29c-3p
- rno-miR-322-5p
- rno-miR-1-3p
- rno-miR-29b-3p
- rno-miR-30c-5p
- rno-miR-101a-3p
- rno-miR-29a-3p
- rno-miR-21-5p
